Organism: Candidozyma auris
Source: Gene Ontology annotations
Aspect: biological process
Evidence codes: IEA electronic annotation

Genes annotated directly (1):
- B9J08_000984: acts upstream of or within, IEA

Further genes annotated to more specific terms (1):
B9J08_003868

GO term: positive regulation of establishment of bipolar cell polarity
Any process that increases the rate, frequency or extent of the establishment of bipolar cell polarity.
Identifier: GO:0061173
Parent terms: is a positive regulation of cellular process; is a regulation of establishment of bipolar cell polarity
Regulates: positively regulates establishment of bipolar cell polarity
Child terms with annotated genes: positive regulation of establishment of bipolar cell polarity regulating cell shape (1)
